# GOBP_CARBOHYDRATE_TRANSPORT

Organism: Homo sapiens
Source: MSigDB 2026.2.Hs, GO biological process

carbohydrate transport

Members (119):
SLC2A10, SLC5A10, ENPP1, ZDHHC7, MIR143, PTPN11, C2CD5, AQP7, SLC2A11, C1QTNF12, APPL1, SLC2A9, SLC2A8, FFAR4, SELENOS, SLC50A1, SLC5A1, INSR, MIR223, RTN2, AQP10, MFSD2A, SORBS1, INPP5K, SLC27A1,
ERFE, CAPN10, BRAF, AQP3, APPL2, RSC1A1, SIRT6, SLC60A2, AQP9, LEP, POU4F2, CARTPT, SLC2A1, SLC23A2, IL1B, SLC17A5, DHRS7C, SLC23A1, AQP1, FGF19, IRS1, SLC2A2, SLC5A4, CERS1, MFSD12,
IGF1, FGF21, GH1, AQP7B, SLC27A4, NR4A3, SLC5A2, TMEM144, GSK3A, PEA15, ACACB, RHOQ, SLC2A12, OSBPL8, SLC2A5, PTPRM, SLC26A6, OPN3, IRS2, ADIPOQ, NFE2L2, ITLN1, SLC26A7, ARPP19, AKT1,
INS, SLC2A3, RAP1A, RAB4B, CLIP3, MIR103A1, SLC45A3, PRKCI, HNF1A, MIR107, SLC2A14, AQP11, SLC25A27, AQP2, MFSD2B, PRKAG2, SLC5A3, SLC2A6, PPARD, SLC5A11, SLC45A2, PRKCB, PTH, TRARG1, SLC5A9,
SLC26A5, SLC2A7, PID1, CTNND1, OCLN, SLC45A4, PDZK1IP1, C3, TNF, AKT2, PIK3R1, PPBP, SLC2A4, CREBL2, PLA2G1B, CLTCL1, GRB10, TRIB3, SLC45A1

Exact source: GO:0008643
